Organism: Xenopus tropicalis
Source: Alliance of Genome Resources disease annotations
Evidence codes: IEA electronic annotation

Associated genes (4):
- slco1a2 (solute carrier organic anion transporter family member 1A2): marker via orthology, IEA based on Slco1a1 (Rno), Slco1a4 (Rno)
- abcc2 (ATP binding cassette subfamily C member 2): implicated via orthology, IEA based on ABCC2 (Hsa)
- abcc3 (ATP binding cassette subfamily C member 3): marker via orthology, IEA based on Abcc3 (Rno)
- rdx (radixin): implicated via orthology, IEA based on Rdx (Mmu)

Disease: Dubin-Johnson syndrome
A bilirubin metabolic disorder that involves elevated levels of unconjugated bilirubin without elevation of liver alanine transaminase and aspartate transaminase enzymes as a result of the deficient ability of hepatocytes to secrete conjugated bilirubin into the bile.
Identifier: DOID:12308
Synonyms: ABCC2-RELATED CONDITION; ABCC2-RELATED DISORDERS; chronic idiopathic jaundice; chronic idiopathic jaundices; DJS; HBLRDJ
Parent terms: is a neonatal jaundice; is a Hereditary Hyperbilirubinemia
